# Hoxd11 (homeobox D11) (part 1 of 2)

Organism: Mus musculus
Source: TFLink, small- and large-scale evidence

Targets (3714):
Man1a, Zfp277, Otud7b, Apip, Uba7, Nup42, Mbnl1, Espl1, Nherf1, Tmem258, Foxj3, Get1, Dgcr2, Armc1, Donson, Amacr, Clca3a1, Pkig, Pik3r4, C2cd5, Rassf5, Ccdc51, Atpaf1, Prdm5, Ddx39a,
Krt15, Zeb2, Hmgb1, Zfp819, Thop1, Slc25a32, Fndc3a, Taf1a, Ccdc47, Camk1g, Ube2d3, Gm10964, Nrxn1, Nedd1, Inpp5f, Crat, Nefm, Rtraf, Cks1b, Cdk16, Zfp760, Mrps17, Rras2, Cep41, Kcnk3,
Ptcd2, Elp5, Asb15, Htra2, Prdm15, Wdr37, Ccar2, Mrpl35, Hdhd2, Synj2bp, Tenm4, Wdr62, Nhlrc2, Krt36, Zfp668, Slx4, Slc1a5, Stn1, Kctd12b, Tmem108, Trmt112, Gnb1l, Rassf1, Timm21, Tbc1d23,
Zfp524, Plekhf2, 4931429L15Rik, Pkdcc, Tut4, Mgp, Mapk1, Irf2bp2, Sec63, Pigt, Wipi2, Krt75, Filip1l, Vamp1, Slc25a14, Hp1bp3, Vps50, Dyrk2, Col9a3, Orc3, Zfp975, Adipor2, Ilrun, Dnajc8, Pierce2,
Tyro3, Pigm, Zfp407, Ppp1r12b, Rfc1, Zfp383, Hmgb2, Tns1, Klf13, Spin4, Mcts2, Phf21b, Eaf2, Dnajc11, Shroom3, Dhrs13, Actg1, Lyrm2, Sfxn1, Rpl4, Pdhx, Pld2, Hoxd8, Il33, Tmem39b,
Slc30a6, Atp8a1, Mfsd1, Dsg2, C8g, Srp72, Aen, Nhsl1, Cacng2, Ramacl, Smagp, Kcna1, Hif1an, Pemt, Pdgfd, Gp9, Atp6v1f, Ate1, Slc37a3, Zfp606, Hnrnph1, Klf3, Specc1, Scn9a, Srsf7,
Setd1b, Mrm2, Rest, Gpr137c, Fam43a, Taf8, Arhgef10l, Sptbn1, Mlst8, Tceal8, Tmem164, Cry1, Srcap, Rad51, Rrbp1, Cyp2u1, Srr, Trdmt1, Msrb2, Smarce1, Zbtb1, Cped1, Hoxa7, Nudt13, Atg4b,
Garnl3, Slc4a4, Aasdh, Mbd3, Trim45, Ccnb2, Rita1, Ptger1, Csnk1g2, Nab1, Stac, Il13ra1, 8030441M13Rik, Hoxa3, Gtf2a2, Copg1, Bdp1, Fstl5, Ltbp1, Pdhb, Obsl1, Jmjd1c, Lnpep, Abraxas1, Lhfpl7,
Tubg2, Actl6b, Cntd1, Ecsit, Slc20a1, Fxr2, Cox15, Ptk2b, Tle4, Galnt2, Rbm15, Oxr1, B230217C12Rik, Ripor2, Adamts7, Kctd5, Gmfg, Rogdi, Psmd12, Gm973, Mterf2, Mrpl44, Ralgapa2, Ablim1, Mkln1,
Mrpl32, Guk1, Spcs1, Fcor, Gpm6b, Zmynd8, Or4c35, Rab2b, Zfp948, Ndufaf5, Hnf1a, Map3k11, A930003A15Rik, Klhl20, Otop2, Slc7a5, Ppm1h, Fez1, Rsad1, Obi1, Specc1l, Wiz, Gm10778, Nosip, Zfyve9,
Adcy10, Oas1e, Rars2, Mxd3, Gar1, Capns1, Mrpl23, Slc2a1, Larp4, Pate2, Tmed1, Ap3s2, Taf3, Rnf5, Tab3, Dcaf13, Cd81, Ankib1, Rgs2, Tsen34, Ndfip2, Trpc4, Fanci, Smyd2, Amer3,
Rpia, Gemin2, Kcnq2, Dus1l, Suclg1, Mpp1, E2f3, Agpat3, Smg1, Fgf20, Thra, Zfp454, Hoxd9, Kctd3, Efcab3, Arl6ip5, Macrod1, Pam, Dmac1, Gpr63, Cdc123, Txlnb, Sec16a, Gmppa, Pde4a,
Oxnad1, Mxi1, Clba1, Dpf3, St8sia1, Crybg3, Zbtb18, Ppip5k1, Ralgps2, Inca1, Mzt1, Cct4, Ccdc157, Rpl18a, Dnajb4, Mtbp, Tubb4b, Stk35, Tal1, Meox2, Alox12e, Ift27, Glmp, Wdr5b, Dbh,
Iigp1, Nck2, Lrrc14, Tbc1d24, Med17, Gcc2, Tigar, Flywch1, Kbtbd6, Haus5, Trnt1, Ncstn, 4930519P11Rik, Tcte2, Col13a1, Wdr17, Arid3b, Spi1, Hnrnpul2, Bet1, Frmd4a, Padi2, Mblac1, Ppargc1b, Tcta,
Lonp2, Calr3, Lrrc51, Ube2g1, Zpld1, Snap29, Krtap11-1, Zfand2a, Stkld1, Mtcl2, Fzd10, Ngrn, Paxbp1, Sh3bp5l, Kat2b, Sectm1b, Spint2, Mutyh, Pold3, 4933430I17Rik, Gpalpp1, 1500011B03Rik, Sh3bp2, Myzap, Rbm12b2,
Ciz1, Rps27l, Gm6133, Dctn5, Tmbim1, Zfp580, Rhof, Mrpl33, Gpr37l1, Eif2d, Dzip1l, Npffr1, Myo7b, Ndufa7, Mtnr1a, Nucb2, Gpatch11, Kif2a, Mrtfb, Agrn, Inafm2, Xpnpep1, Gm5148, Ctnnbip1, M6pr,
Ccdc18, Stard8, Plcb4, Ccnh, Ttc39d, Nme6, Hes1, Epm2a, Slc30a7, Nfx1, Nifk, Mfhas1, Poldip3, Pold1, Pgap3, Fbll1, Erfe, Zfp318, Tbr1, Selenbp1, Hnrnpa2b1, Zfp810, Kcnn3, Gm20431, Hoxd3,
Acsm3, Abhd16a, Cntn5, Zmiz1, Pigq, Trim41, Tlk2, Clpx, Zfp748, Slc39a10, Abhd4, Ppp1r1b, Gfm1, Sco2, Tcf3, Exoc1, Flad1, Socs3, Pxmp4, Fgr, Zfp747, Dhx34, Rpn2, Cop1, Ccnc,
Trim12c, Eri1, Optn, Bicdl1, Siglecg, Aloxe3, Wnt11, Spock2, B4gat1, Smc5, Atp6ap2, Braf, Has2, Pcmtd2, Atp5mc3, Psenen, Vps29, Hyal2, Mafg, Calm2, Mms19, Ap1ar, Ugp2, Itsn1, Pten,
Kpnb1, Xrn1, Atp5mg, Dll1, Gle1, Plekhm2, Elovl6, Calcrl, Nol6, Fbxw7, Maml3, Borcs6, Usp12, 4930558K02Rik, Paxip1, Ypel5, Mzt2, Ptprg, Ptgis, Txndc2, Rap1gds1, H4c1, Hsd17b10, Gzmm, Nsfl1c,
Rpl38, Nfia, Stxbp3, Slc15a5, Msc, Cyb5rl, Daxx, Mbd5, Rbm25, Slc37a4, Stra6l, Igsf5, Amd1, Nudt1, Tafa1, Cfap210, Rbbp5, Naglu, Mkrn2, Elf5, Vta1, Abce1, Minar2, Srp19, Xylb,
Cetn2, Reep2, Hsp90ab1, Cand2, Zcchc7, Tmed2, Amz2, Tstd2, Hmgcs1, Abl2, Ift74, Ptcra, Msh5, Smim14, Pdp1, Pramel51, Srrm4, Commd1b, Hbp1, Dscam, Ndufa12, Orc5, Stx5a, Met, Ptpra,
Lef1, Polg2, Commd2, Kiaa0895, Fryl, Dpy19l3, Esr2, Cct8, Slc26a2, Tmem11, Pcnp, Brd2, Gm20518, Defb25, Spaca6, Ppp1r36dn, Nfe2l1, Atp6v0d2, Or2c1, Tmem236, Crnkl1, Chac1, Ssr1, Map1lc3b, Zp2,
Tiam1, Lix1, Ap2b1, Hoxb1, Pcbp2, Bmp7, Sp2, Fmn2, Pygm, Mybpc1, Sike1, Rad23a, Gm17428, Osbpl1a, Ndufa9, Ppp1r11, Hoxc9, C2cd4a, Fem1b, Araf, Ubr3, Postn, Tcf12, Hoxa5, Zfp369,
Chmp1b2, Mrc2, Skic8, Sri, Fut8, Tsga13, Zfp446, Nipal2, B3galnt1, Farsa, Pwwp3b, Nkain1, Cand1, Slamf6, Mthfd1l, Kif6, Myorg, Lrrc8c, Rcbtb2, Srpra, Rrm2b, Kifap3, Slc25a29, Txndc16, Lig4,
Gdap1, Chka, Mfsd6, Tmem160, Cops8, Kdm3a, Zdhhc17, Nphp1, Rad51c, Lrrc71, Guca2b, Dock1, Nub1, Eri3, Slc35f2, Ndrg1, Zfp408, Spata13, Ube3b, Prps2, Wif1, Phf5a, Vwa8, Tbcd, Ogfrl1,
Tmem101, Wdr41, Med24, Map3k5, Pfkfb4, Las1l, Gosr1, Zfp9, Zfp598, Ncln, Tll1, Lhpp, Cpne9, Tbc1d14, Snrpc, Rnf43, Atp6v1g1, Slc15a4, Trp53rka, Dtd2, Ptbp2, Zfp87, Ccdc97, St3gal2, Klhl14,
Exo1, Smc3, Ism1, Stk11ip, Sgcz, Rrp1, Fcho1, Itgb1, Map1b, Golga2, Adck1, Tgs1, Gh, Pycr2, Atg4c, Phyhip, Nat8f1, Efcab14, Uqcc2, Slc1a4, Mrpl20, Nsrp1, Trpm3, Aco2, Etnk1,
Tpm2, Kif3c, Rsrc2, Gm20449, Tril, Entpd1, Lrrc40, Kin, Trip4, Srpk1, Rmc1, Tmem230, Bcl2l1, Mfap1a, Lhx6, Robo1, Dnajc17, Kpna3, Lrrc27, Hax1, Brd9, Mycn, Dnajc7, Atp5f1c, Atf2,
Orc6, Bbx, Erlin1, Mrps25, Lin28a, Rdh10, Pdlim5, Heatr5b, Abcg2, Ccdc85c, Flrt3, Cyth1, Spry2, Tfpt, Tpm1, Coa3, Zfp12, Tmbim4, Lrrn3, Tssc4, Acss2, Fip1l1, Nus1, Psmd8, Pld3,
Nsmce2, Gpr155, Btd, Pip4k2b, Pdcd7, Scn7a, Zbtb42, D5Ertd579e, Ogdhl, Pigk, Chpf, Cd59b, Emilin2, Nsa2, Elp6, Smarca5, Slc35a1, Fmo6, Dnai7, Wbp1, Dynlt2b, Mrpl18, Ptch1, Btg1, Tbc1d8b,
Dph5, Nmbr, Arl4d, Nif3l1, Rnf150, Polr1f, Ift88, Ptpru, Hdac7, Tecr, Senp8, Rph3a, Lhfpl2, Cwc25, Sowaha, Rps29, Rere, Cct5, Ppa2, Zfp449, Sprr1a, Gm10549, Wnt7b, Drc8, Ca14,
Usp1, Ntrk2, Ppdpf, Cntnap2, Acot1, Kif1a, Lamp5, Scg3, Olfm3, L3mbtl2, Gm5113, Mcu, Sh3glb1, Mettl3, Olfm4, Tcf4, Gata3un, Sct, Tra2a, Anks1b, Taf5l, Rapgef4, Tdrd7, Wdr26, Mnd1,
Sbk2, Cited1, Gpr139, Smg6, Pgs1, Ext2, Trpm4, Polr3a, U2af2, Ndufb8, Gpr176, Cmklr1, L3mbtl4, Ddb2, Tmem117, Jarid2, Cfap52, Cbx2, Uba2, Fam149b, Rpl27, Cyp1b1, Flvcr2, Gramd1b, Wbp2,
Plxdc2, Nectin2, Emg1, Tmem129, Kdm2b, Map3k21, Ikbke, Stip1, Ndufa5, Mid2, Coq2, Ranbp9, Zbtb5, Gpn3, Ankrd24, Sdccag8, Bag6, Atf7ip, Lcn5, Eva1b, L2hgdh, Faf1, Gnb1, Slc41a3, Dtwd2,
Tmem161a, Fam90a1b, Gm9821, Gpn2, Edc4, Il9r, Ube2m, Gad1, Pramel12, Tomm40l, Mrps27, Zfp146, S100pbp, Neurl3, Zfp1008, Elavl2, Spopl, Gtf2a1, Cul3, Cep295, Draxin, Pxdn, Setd1a, Epb42, Pcdh19,
Trpm1, Pramel25, Glb1l, Medag, Endog, Rab13, Ncbp1, Pttg1, Trim2, Trp53rkb, Bag1, Slc25a4, Gng3, Mtap, Etl4, Gemin7, Ywhaq, Snrpe, Bcl2l13, Slc35f4, Elmod2, Nfkb1, Apmap, Top3b, Phrf1,
Rwdd3, Gpr15lg, Clpb, Zfp945, Ppp2r3d, Ca5b, Coa7, Gm8113, Atp7b, Mrps23, Oprk1, Rsad2, Hcn1, Opn1sw, Ctsa, Otud5, Unc5c, Bnc2, Rnf26, Vill, Nt5c1a, Qrich2, Pin1, Slc17a6, Psmd10,
H2ac10, Nckap5, Ddx60, Arid5a, Vps37a, Gabpb2, Mlec, Tmem167b, Jak2, Ncapg2, Cacna2d1, Pde10a, Map3k7cl, Tctn3, Gm266, Esyt1, Mapk8ip1, Cplx3, Def8, Cnot6l, Sntg1, Rab11b, Mcl1, Ubl4a, Vgf,
Khnyn, Nsun6, Plekhf1, Rpl41, Acvr1c, Exph5, Rpl10a, Hps5, Aifm1, Sox8, Gm9903, Coq7, Mecom, Akap7, BC034090, Ap3b1, Caml, Kdelr1, Anapc5, Vim, Filip1, Frg2f1, Cxxc1, Lamb2, Cfap44,
Fam178b, Phlpp1, Chd4, Arhgef10, Mettl27, Npcd, Smurf1, Gm9978, Sema3b, Mchr1, Gnai3, Nudt18, Kctd15, Dclk2, Zdhhc13, Usp16, Ap1g2, Adrm1, Pelp1, Fam168a, Ppp4r3b, Akt1, Os9, Fem1a, Bri3,
Isy1, Meiob, Ccdc88c, Cep112, Etv5, Trp53, Mllt10, Rcor1, Pfn4, Snx1, Rps6kb2, Map4k4, Ndst4, Srm, Skida1, Arap1, Col4a4, Heph, Pmm2, Aknad1, Aldh9a1, Pcdh15, Camsap3, Ect2l, Arsb,
Cbfa2t2, Zfp521, Ccdc66, Oga, Vapa, Tnk2, Rgs9, Dlg4, Rps6kb1, Rspo1, Map2k3, Rbbp9, Armc9, Usp8, Slc5a7, Kiaa1522, Marchf4, Trmt10c, Hspb7, Whrn, Gria3, Bcl9, Cpa2, Cdca5, Dusp1,
Myo18a, Qki, Prkar1b, Ranbp3l, Mlf2, Sft2d1, Socs5, Sgk1, Tomm20l, Carmil1, Prlhr, Hist1h2ap, Tnrc18, Cd300c, Kif14, Krtap5-4, Camkk2, Nr2f1, Zfp458, Sinhcaf, Insr, Lhx3, Ap4e1, Ccnl2, Zfp976,
Parg, H2bc4, Thap3, Ifngr2, Rgs9bp, A2ml1, Rgl1, C1rl, Slc25a25, Dnajc3, Prss27, 4930519G04Rik, Asb7, Slc26a7, Nr4a3, Mtmr2, Tma7, Rnd3, Mvk, Rpgr, Ecpas, Baalc, Hpgd, Gpx8, Acox3,
Reln, Eapp, Pacrgl, Rfc2, Igfn1, Fgfr2, Muc1, Actr1b, Pdcd2l, Vma21, Ttc39b, Tgif1, Stx8, Pop4, Hexa, Gcnt2, Ulk4, Pitpnm3, Lgals8, Zfp7, Eif3c, Cibar1, Lclat1, Cfap61, Meaf6,
Ccdc8, Atp10d, Zfp35, Tmc6, Rbm6, Lsm5, Cutal, Hook1, Zfp141, H1f4, Zfp958, Abcc3, Plcd4, Blnk, Zfp691, Trio, Ptov1, Cep170, Pno1, H2ac4, Kif5b, Rxrb, H2ac22, Gypa, Washc5,
Dbn1, Tnnt1, Pds5a, Zc3h7a, Creb3l1, Hacl1, Arhgap18, Prkacb, Cgrrf1, Ghr, Arf2, Cdk12, 4930544D05Rik, Cd164, Bora, Wnt10a, Dcaf1, Scaf1, Mettl6, Naa60, Flrt1, Gm17455, Kcnv1, Slc16a9, Abcb4,
Smim33, Tmtc2, Wfdc1, Tomm22, Ldah, Lgals3bp, Cdk8, Dnajc21, Rora, Chuk, Grhl2, R3hcc1l, Pim3, Gm3625, Tesmin, Krtap10-27, Rasa4, Enpp2, Commd1, Coq6, Lrch4, Zfp444, Cpt2, Ankrd40, Baz1a,
Stat6, Hdlbp, Mapt, Foxk2, Ptpa, Bsdc1, Rdm1, Poc1a, Tmem242, Msl2, Tcap, Ror2, Rufy4, Pcyox1, Tcim, Zfp354a, Rft1, Il2rb, Rexo2, Mettl21a, Cdhr5, Tsn, Snx12, Cmc4, Vps4a,
Dohh, Pole3, Wnt5b, Cited2, Dab2, Col4a3, Rab5b, Otud1, Mtif3, Extl2, Chek1, Klf16, Myt1, Cnn3, Tnc, Gm20503, Erlec1, Fam53a, Frem3, Rbpms, Ythdf1, Scn2a, Cybc1, Dnajb9, Plxna2,
Gm20403, Tafa2, Wwtr1, Sos1, Tapbp, Sdha, Atox1, Diaph2, Nudt12, Knl1, Zfp1006, Zbtb33, Ankrd13c, Fmc1, Itpr3, Zkscan5, Aldh7a1, Amph, Lrp8, Oplah, Atg10, Disp3, Fhad1, Tpgs1, Plod2,
Eif4e, Mast4, Aldoc, Bloc1s5, Ly6g6d, Adra2b, Arhgef3, Ptgs1, Ctdnep1, Slc33a1, Crlf3, Hsd17b4, Lrrc1, Ebf1, Zfp58, Lzic, Chchd3, Sec22b, T, Maf, Tmem184c, Smim13, Scx, Cers2, Wdr3,
E2f2, Ddr1, Hspbap1, Slc39a11, Sorbs2, Nars2, Pgp, Mpp4, Sack1d, Brf2, Gmds, Cyp51, Rbm38, Mcm3ap, Aaas, Sumf1, Bpgm, Rasgrp3, Mettl5, Fras1, Ptgdr, Tut1, Ngly1, Dkc1, Agfg1,
Xrcc5, Msantd3, Syne2, Lrfn5, Max, Gm26965, Traf3ip2, Zc3h6, Tma16, Cdk9, Adamts1, Psma7, Nr6a1, Cdc42, Slc25a20, Zfp14, Coq8b, Papola, Ncam1, Zfp708, Lrrc46, Dhrs3, H3c2, Opa3, Pidd1,
Smad7, Ica1, Pik3cd, Fer1l6, Fscn1, Rnf181, Api5, Frat1, Nectin3, Tyms, Zfyve19, Hibch, Vcf2, Hoxb2, Med13, Abca2, Rapgef1, Gpx6, Ckap5, Zkscan8, Sass6, Myl4, Tax1bp1, Hdx, Jag1,
Ccdc12, Kbtbd4, Golgb1, Wdr72, Tdp1, Mlx, Pcnx3, Cpxm1, Nabp1, Acsbg1, Mapk8ip2, Batf2, Etv4, Cep250, A930033H14Rik, Nr5a1, Rtcb, Elf3, Ogt, Naf1, Ephb6, Cep295nl, Zbtb7c, Slc6a4, Slc4a1ap,
Prdx5, Stt3a, Ubn1, Ilf2, Dad1, Ttc29, Vil1, Rhoa, Orc4, Lrrc15, Cacng3, Agtpbp1, Cda, Rev3l, Gpam, Eif2b3, Hdac1, Incenp, Oxsm, Atp6v1h, Ighmbp2, Smpd5, Chpt1, Gins4, Phlpp2,
Bfsp1, Gatd1, Swi5, H2-Q7, Cuedc1, Arhgap33, Slc23a4, Tbccd1, Nol10, Tshz2, Trappc9, Fbxl21, Dennd1b, Psap, Mea1, Gpc6, Slc25a28, Ppm1e, Rps25, Drc11l, Eya1, Psph, Pax6, Rps28, Fen1,
C1qtnf3, Exosc3, Hdgfl2, Mier1, Dnal1, Pamr1, Tro, Ndufv3, Ccdc92b, Mrps18b, Trim63, Tsku, Cdkl1, Commd4, Elavl4, Gria2, Gm49948, Smad6, Lrrc24, Trim56, Sycp3, Ttc9c, Tmc8, Fbxo7, Vmo1,
Tm7sf2, Pabpn1, Hdac8, Dennd2a, Tut7, Anapc16, Gk5, Vwa3b, Tinf2, Serping1, Slc9a1, Ddx42, Evi2b, Adh6b, Ssmem1, Pias3, Lsm14a, Chd2, Pbx3, Pitpnc1, Tgif2, Ppif, Arhgap1, Adgrb3, Kctd13,
Tceanc2, Cnot12, Gli2, Gpr160, Kremen1, Rnf32, Adamtsl1, Foxc1, Prpf39, Gm26938, Cpt1b, Nelfb, Gprc5c, Phlda1, Npc1, Csnk1g1, Mxra8, Trak2, Rps9, Szt2, Nsg2, Agtr1a, Comtd1, Ehd3, Slx4ip,
H2ac11, Uggt1, Hoxc4, Etfrf1, Nol7, Atad1, Appl1, Kcnip4, Ints14, Eef2k, Pphln1, Gtf2i, Ing3, Scand1, Atf6, Phf23, Plekhd1, Pbx1, Zfp935, Tle1, Caap1, Leprotl1, Hyls1, Xylt1, Ndufb6,
Ccdc158, Hoxb8, Gdap2, Akap1, Tcea1, Lbx2, H3c1, Magoh, Cxxc4, Dusp13, Npepl1, Chrm1, Snrpa, Eif3j1, Prcd, Wdfy1, Nanp, Mycbp, Ppid, Gja1, Trbv13-2, Myh10, Tmem170b, Rbm47, Afap1l1,
Cdyl, Kdsr, Fus, Atp6v0b, H2bc18, Rps11, Endou, Col1a1, Marchf5, Sertad2, Masp1, Rpl11, Exo5, Frmd4b, Ccdc127, Tpd52l2, Kcna7, Tprkb, Snapin, Olfml3, Baz1b, Dusp3, Rasgrp2, Zfp791, Bcar3,
Tbx3, Slc5a6, Taf5, Prdm16, Zmym4, Asf1a, Asb14, Ndufs3, Angpt1, Pex12, Asb3, Elob, Wdr89, Pax9, Abhd10, Guf1, Nufip2, Pptc7, Huwe1, Cep97, Sidt2, Cacnb4, Mttp, Slc1a2, Crtc1,
Pbx2, Zkscan3, Fndc3b, Dcn, Eif2b5, Banp, Dbt, Coq10b, Ninl, Pcyt2, Dock5, Clec10a, Gpc3, Cfap299, Polr1h, Abhd18, Samhd1, B3gnt5, Ift56, Pax5, Omg, Lyrm1, Birc6, Nr0b2, Fam3c,
Trim17, Arhgap36, Kcnj10, Tbce, Morf4l2, Haspin, Prpf31, Exoc6, Coil, Apc, Cdc6, Vcan, Dnajc2, Drg2, Ctrc, Lpcat4, Sys1, Rabep2, Gopc, Plaat3, Ckap2, Colgalt1, Trmt1l, Mettl26, Ino80b,
Mrps33, Oat, Zbtb38, Rpp38, Map4k2, Rpf1, Mtln, Msx3, Lman1, C2, Gm28308, Unc119, Fam193a, Nsmaf, Slf2, Ccdc184, Mfap1b, Meis1, Mcf2l, Dhx33, Il31ra, Calb1, Ogg1, Pank1, Trappc2l,
Dach1, Tshz1, Nrsn1, Slc6a6, Rccd1, Kat7, Ect2, Wdr83, Lats1, Dnajc24, Krtap8-1, Shox2, Tent5c, Per2, Tmem165, Fbxo16, Gpbp1l1, Polr1has, Umodl1, F8a, Tnfrsf11a, Dyrk3, Rps7, Myo6, Nr2c2ap,
Arl5b, Zfp959, Phc2, Wrap53, Atpaf2, Smarcd1, Brcc3, Kbtbd8, Cspg4, Mvb12b, Me2, Akt1s1, Chchd5, Ripor1, Atxn2l, Impdh1, Sgcg, Micu2, Ptpn5, Acvr1, Tcp1, Fam13a, Lamb3, Pla2g2c, Hrh1,
Cnot7, Chd6, Lmo3, Abcd3, Ift22, N4bp2, Fyn, Dennd10, Ankra2, Lactb2, Osbpl10, Cherp, Gss, Adgrd1, Tbc1d17, Glt8d2, Nsdhl, Skic3, Slain2, Zfp827, Zbtb39, Sh2b1, Il1r1, Dhx35, Wdr31,
BC024978, Pcif1, Stoml1, Cacna1a, Lmo1, Scaf11, Sumo1, Tmeff1, Calhm3, Tyw1, Dap, Itgb5, Swap70, Aph1a, Epc1, Kpna1, Washc4, Aars2, Nup160, Tbp, Dnm2, Hspbp1, Slc5a8, Dtx1, Tbck,
Wdfy2, Kdm5b, Eef1a1, St6galnac4, Ap4m1, Mlxipl, Bmpr1a, Minar1, Ercc6, Serpinf2, Trim13, Hdgf, Ppp1r3f, Snx8, Gm9936, Pik3r2, Pla2g4a, Add3, Tbx1, Htr2b, Gid4, Snx32, Triqk, Pwwp2b, Pip5k1b,
Ranbp2, Sox6, Cog7, Larp7, Mtcp1, Atg7, Zscan26, Zfp263, Wdr18, Sgf29, Sf3a1, A430033K04Rik, Prickle1, Nmt2, Osbp, Lgr4, Nkain4, Ist1, Nol4, Kif1c, 4930447A16Rik, Poc5, Mgmt, Shisa7, Fiz1
